Gamma-aminobutyric acid receptor (GAR)
Therapeutic Target Database, successful target



Drugs by highest clinical status
Approved: Piperazine (antagonist); Clonazepam (agonist); DP-VPA (modulator); Phenobarbital (antagonist); Alpidem (inhibitor); Moxidectin  (modulator); THIOCOLCHICOSIDE (inhibitor)
approved: Allopregnanolone (inhibitor)
Phase 3: ANDROSTERONE (inhibitor); Phentermine+topiramate (modulator); ZK-93423 (inhibitor)
Phase 2: PIKAMILONE (modulator); BNC-210 (modulator); Dextofisopam (agonist); BL-1020 (agonist); Phenylbutyrate (agonist); GSK683699 (inhibitor)
Discontinued in Phase 3: ELTANOLONE (inhibitor)
Discontinued in Phase 2: Dezinamide (modulator)
Discontinued in Phase 1: Gedocarnil (modulator); U-78875 (inhibitor)
Terminated: C-202 (modulator); U-90042 (modulator); XR-368 (modulator); Divaplon (inhibitor); CGS-17867A (inhibitor); CGS-9896 (inhibitor)
Investigative: Pitrazepine (inhibitor); 4-Amino-3-hydroxy-butyric acid (inhibitor); 6-Ethyl-2-phenyl-chromen-4-one (inhibitor); 7-Diazonium-naphthalene-1-sulfonic acid anion (inhibitor); 5-tert-Butyl-2-(4-fluoro-phenyl)-[1,3]dithiane (inhibitor); 8-Diazonium-naphthalene-1-sulfonic acid anion (inhibitor); 2-(3-Hydroxy-phenyl)-6-methyl-chromen-4-one (inhibitor); Acetic acid 2,6-diisopropyl-phenyl ester (inhibitor); 2-(2-Amino-phenyl)-6-methyl-chromen-4-one (inhibitor); ALFAXALONE (inhibitor); 2,6-Diisopropyl-4-nitro-phenol (inhibitor); 3-Hydroxy-piperidine-4-carboxylic acid (inhibitor); 4-(5-tert-Butyl-[1,3]dithian-2-yl)-benzonitrile (inhibitor); 3,3-Dimethyl-dihydro-furan-2-one (inhibitor); 4-Methyl-5-piperidin-4-yl-isoxazol-3-ol (inhibitor); ETIOCHOLANOLONE (inhibitor); Benzoic acid 2,6-diisopropyl-phenyl ester (inhibitor); 5-Aminomethyl-4,5-dihydro-isoxazol-3-ol (inhibitor); 6-Methyl-2-p-tolyl-chromen-4-one (inhibitor); 2-(3-Butoxy-phenyl)-6-methyl-chromen-4-one (inhibitor); 2-(2-Methoxy-phenyl)-6-methyl-chromen-4-one (inhibitor); 2-Phenyl-6-propyl-chromen-4-one (inhibitor); 2-(3-Methoxy-phenyl)-6-methyl-chromen-4-one (inhibitor); WEDELOLACTONE (inhibitor); 4-Iodo-2,6-diisopropyl-phenol (inhibitor); AFLATREME (inhibitor); 5-tert-Butyl-2-(4-ethynyl-phenyl)-[1,3]dithiane (inhibitor); 2-(3-Amino-phenyl)-6-methyl-chromen-4-one (inhibitor); 4-Ethyl-5-piperidin-4-yl-isoxazol-3-ol (inhibitor); SR95531 (antagonist); 2-(4-Amino-phenyl)-6-methyl-chromen-4-one (inhibitor); 4-Bromo-2,6-diisopropyl-phenol (inhibitor); 2-(3-Bromo-phenyl)-6-methyl-chromen-4-one (inhibitor); BRL-54504AX (inhibitor); (R)-4-amino-2-methylbutanoic acid (inhibitor); 6-Methyl-2-phenyl-chromen-4-one (inhibitor); 2-(2-Hydroxy-phenyl)-6-methyl-chromen-4-one (inhibitor); 6-Isopropyl-2-phenyl-chromen-4-one (inhibitor); 4-Hydroxy-3,5-diisopropyl-benzaldehyde (inhibitor); 4-Chloro-2,6-diisopropyl-phenol (inhibitor); 4-Dimethylamino-2,6-diisopropyl-phenol (inhibitor); 6-Methyl-2-pyridin-3-yl-chromen-4-one (inhibitor); Toluene-1-diazonium-3-sulfonic acid anion (inhibitor); 2-(3-Chloro-phenyl)-chromen-4-one (inhibitor); Bicuculline (antagonist); (2-Amino-4,5-dihydro-thiazol-4-yl)-acetic acid (inhibitor); 6-Chloro-2-phenyl-chromen-4-one (inhibitor); 1-(9H-beta-Carbolin-3-yl)-ethanone (inhibitor); RWJ-16979 (inhibitor); 2-Phenyl-6H-pyrazolo[1,5-c]quinazolin-5-one (inhibitor); 6-Bromo-2-(4-nitro-phenyl)-chromen-4-one (inhibitor); RIPAZEPAM (inhibitor); 2-(3-Bromo-phenyl)-chromen-4-one (inhibitor); (6-Benzylamino-9H-beta-carbolin-3-yl)-methanol (inhibitor); NSC-73613 (inhibitor); 2-Furan-2-yl-6H-pyrazolo[1,5-c]quinazolin-5-one (inhibitor); 2-Pyridin-2-yl-6H-pyrazolo[1,5-c]quinazolin-5-one (inhibitor); 3-Methoxycarbonyl-2-methyl-9H-beta-carbolin-2-ium (inhibitor); N-(9H-beta-Carbolin-3-yl)-acetamide (inhibitor); 7,12-Dihydro-7,12-diaza-indeno[1,2-a]fluorene (inhibitor)
Investigative: ((E)-3-Amino-propenyl)-methyl-phosphinic acid (inhibitor); 3-(2,2-Dimethyl-propoxy)-9H-beta-carboline (inhibitor); (9H-beta-Carbolin-3-yl)-methanol (inhibitor); RO-054520 (inhibitor); Benzyl-(9H-beta-carbolin-6-yl)-amine (inhibitor); 6-Bromo-2-(3-nitro-phenyl)-chromen-4-one (inhibitor); 4-Methoxymethyl-3,6-dipropoxy-9H-beta-carboline (inhibitor); 3-Nitro-9H-beta-carboline (inhibitor); 6-Bromo-2-(2-nitro-phenyl)-chromen-4-one (inhibitor); 3-Methoxy-9H-beta-carboline (inhibitor); 2-Isoxazol-3-yl-3H-imidazo[4,5-c]quinoline (inhibitor); 6-Bromo-2-(3-bromo-phenyl)-chromen-4-one (inhibitor); (9H-beta-Carbolin-3-yl)-carbamic acid ethyl ester (inhibitor); 2-p-Tolyl-6H-pyrazolo[1,5-c]quinazolin-5-one (inhibitor); NSC-93394 (inhibitor); 9H-beta-Carbolin-6-ylamine (inhibitor); Pyrrolidin-3-yl-acetic acid (inhibitor); 9H-beta-Carbolin-3-ol (inhibitor); (9H-beta-Carbolin-3-yl)-ethyl-amine (inhibitor); 3-ammoniopropane-1-sulfinate (inhibitor); 3-Isopropoxy-9H-beta-carboline (inhibitor); 3-Chloro-9H-beta-carboline (inhibitor); 7,12-Dihydro-5,7,12-triaza-indeno[1,2-a]fluorene (inhibitor); 2-(3-Bromo-phenyl)-6-nitro-chromen-4-one (inhibitor); 2-Phenyl-5,6-dihydro-pyrazolo[1,5-c]quinazoline (inhibitor); Isoquinoline-3-carboxylic acid methyl ester (inhibitor); NORHARMANE (inhibitor); 3-sec-Butoxy-9H-beta-carboline (inhibitor); 6-Bromo-2-phenyl-chromen-4-one (inhibitor); 6-Chloro-2-(3-nitro-phenyl)-chromen-4-one (inhibitor); 2-(4-Chloro-phenyl)-3H-imidazo[4,5-c]quinoline (inhibitor); 6-Nitro-2-phenyl-chromen-4-one (inhibitor); 2-Phenyl-3H-imidazo[4,5-c]quinoline (inhibitor); 6-Fluoro-2-(3-nitro-phenyl)-chromen-4-one (inhibitor); 1-(9H-beta-Carbolin-3-yl)-butan-1-one (inhibitor); Muscimol (agonist); N-(9H-beta-Carbolin-3-yl)-formamide (inhibitor); 9H-beta-Carboline-3-carboxylic acid propyl ester (inhibitor); 3-Methyl-1-phenyl-1H-chromeno[4,3-c]pyrazol-4-one (inhibitor); 5-(4-piperidyl)-4-propylisothiazol-3-ol (inhibitor); 1,3-Diphenyl-1H-chromeno[4,3-c]pyrazol-4-one (inhibitor); 3-Methyl-2-phenyl-2H-chromeno[4,3-c]pyrazol-4-one (inhibitor); [3H]CGP27492 (inhibitor); 4-benzyl-5-(4-piperidyl)isothiazol-3-ol (inhibitor); 2,4-Diamino-butyric acid(GABA) (inhibitor); 2-(1H-Indol-3-yl)-2-oxo-N-phenethyl-acetamide (inhibitor); 6-Nitro-2-(3-nitro-phenyl)-chromen-4-one (inhibitor); 4-Methyl-5-(4-piperidyl)isothiazol-3-ol (inhibitor); CGS-9895 (inhibitor); 5-(piperidin-4-yl)isothiazol-3-ol (inhibitor); (beta-CCE)9H-beta-Carboline-3-carboxylic acid (inhibitor); 6-Nitro-2-(4-nitro-phenyl)-chromen-4-one (inhibitor); 6-Methyl-2-oxa-spiro[4.4]nonan-1-one (inhibitor); 3,3-Diethyl-dihydro-furan-2-one (inhibitor); 3-Ethyl-3-methyl-dihydro-furan-2-one (inhibitor); 3,3-Diisopropyl-dihydro-furan-2-one (inhibitor); Ridine-5-carboxylic acid ethyl ester (inhibitor); 4-(4-chlorophenyl)-1-pyrid-2-yl-pyrazole (inhibitor); 3-carboxy-6-ethyl-4-quinolone (inhibitor); 3-Isopropyl-3-methyl-dihydro-furan-2-one (inhibitor)
Investigative: (9-Benzyl-9H-purin-6-yl)-cyclopropyl-amine (inhibitor); 3-ethoxycarbonyl-6-ethyl-2-methyl-4-quinolone (inhibitor); N-Indan-1-yl-2-(1H-indol-3-yl)-2-oxo-acetamide (inhibitor); 6-ethyl-3-propoxycarbonyl-4-quinolone (inhibitor); N-butyl-2-(5-nitro-1H-indol-3-yl)-2-oxoacetamide (inhibitor); 1-Methyl-5-oxa-spiro[2.4]heptan-4-one (inhibitor); 3-Methyl-9H-beta-carboline (inhibitor); 3-ethoxycarbonyl-6-propyl-4-quinolone (inhibitor); 6-ethyl-3-pentoxycarbonyl-4-quinolone (inhibitor); 5-(piperidin-4-yl)isoxazol-3-ol (inhibitor); 6-ethyl-3-(3-pentoxycarbonyl)-4-quinolone (inhibitor); 3-butoxycarbonyl-4-quinolone (inhibitor); 1-(4-chlorophenyl)-4-phenyl-1H-imidazole (inhibitor); 6-ethyl-3-i-propoxycarbonyl-4-quinolone (inhibitor); 3-Ethyl-3-isopropyl-dihydro-furan-2-one (inhibitor); CGS-13767 (inhibitor); 6-ethyl-3-(2-methylbutoxycarbonyl)-4-quinolone (inhibitor); N-Benzyl-2-(1H-indol-3-yl)-2-oxo-acetamide (inhibitor); 3-ethoxycarbonyl-4-quinolone (inhibitor); 2-Thiophen-2-yl-3H-imidazo[4,5-c]quinoline (inhibitor); 3-cyclopentoxycarbonyl-6-ethyl-4-quinolone (inhibitor); 2-(9-Benzyl-9H-purin-6-ylamino)-ethanol (inhibitor); 6-benzyl-3-propylaminocarbonyl-4-quinolone (inhibitor); 2-Isoxazol-5-yl-3H-imidazo[4,5-c]quinoline (inhibitor); 6-bromo-3-ethoxycarbonyl-2-methyl-4-quinolone (inhibitor); GNF-PF-4421 (inhibitor); 4-Benzyl-5-piperidin-4-yl-isoxazol-3-ol (inhibitor); 3-Isothiocyanato-9H-beta-carboline (inhibitor); 4-(2-aminoethyl)-1,2,5-oxadiazol-3-ol (inhibitor); 3-butoxycarbonyl-6-ethyl-4-quinolone (inhibitor); 3-amino-3-demethoxythiocolchicine (inhibitor); 6,9-Dimethyl-2-oxa-spiro[4.4]nonan-1-one (inhibitor); 4-Naphthalen-1-yl-5-piperidin-4-yl-isoxazol-3-ol (inhibitor); BETA-CCM (inhibitor); 3-tert-Butyl-3-ethyl-dihydro-furan-2-one (inhibitor); 1,1-Dimethyl-5-oxa-spiro[2.4]heptan-4-one (inhibitor); U-89267 (inhibitor); RO-145974 (inhibitor); 6-ethyl-3-(2-ethylbutoxycarbonyl)-4-quinolone (inhibitor); 6-ethyl-3-propylaminocarbonyl-4-quinolone (inhibitor); 2-(4-chlorophenyl)-5-phenyl-4-isoxazolin-3-one (inhibitor); RO-145975 (inhibitor); 4-Naphthalen-2-yl-5-piperidin-4-yl-isoxazol-3-ol (inhibitor); 6-benzyl-3-propoxycarbonyl-4-quinolone (inhibitor); RO-147437 (inhibitor); 6,6-Dimethyl-2-oxa-spiro[4.4]nonan-1-one (inhibitor); RO-194603 (inhibitor); GNF-PF-3645 (inhibitor); 3-butylaminocarbonyl-6-ethyl-4-quinolone (inhibitor); 2-Oxa-spiro[4.4]nonan-1-one (inhibitor); 4-Phenyl-5-piperidin-4-yl-isoxazol-3-ol (inhibitor); 6-bromo-3-ethoxycarbonyl-4-quinolone (inhibitor); 6-ethyl-3-(3-methylbutoxycarbonyl)-4-quinolone (inhibitor); 6-benzyl-3-ethoxycarbonyl-4-quinolone (inhibitor); RY-066 (inhibitor); NIPECOTIC ACID (inhibitor); 3-Ethoxy-9H-beta-carboline (inhibitor); 9H-beta-Carboline-3-carboxylic acid ethyl ester (inhibitor); Beta-Carboline-3-carboxylic acid t-butyl ester (inhibitor); 3-demethoxy-3-D-lyxopyranosylaminothiocolchicine (inhibitor)
Investigative: 3-Butoxy-9H-beta-carboline (inhibitor); 3-demethoxy-3-D-xylopyranosylaminothiocolchicine (inhibitor); 3-Propoxy-9H-beta-carboline (inhibitor); 3-(3-Methyl-butoxy)-9H-beta-carboline (inhibitor); 3-demethoxy-3-L-fucopyranosylaminothiocolchicine (inhibitor); 3-demethoxy-3D-glucopyranosylaminothiocolchicine (inhibitor); 3-Isobutoxy-9H-beta-carboline (inhibitor); Sec-butyl 9H-pyrido[3,4-b]indole-3-carboxylate (inhibitor); Ethyl 6-iodo-9H-pyrido[3,4-b]indole-3-carboxylate (inhibitor); Ro-4938581 (inhibitor); 3-demethoxy-3-D-mannopyranosylaminothiocolchicine (inhibitor); L-655708 (inhibitor); 3-(hexa-1,3-dienyloxy)-9H-pyrido[3,4-b]indole (inhibitor); 3-(benzyloxy)-9H-pyrido[3,4-b]indole (inhibitor); CI-218872 (inhibitor); 5-[(1R)-1-ammonioethyl]isoxazol-3-olate (inhibitor); (2E,4S)-4-ammoniopent-2-enoate (inhibitor); (4R)-4-ammoniopentanoate (inhibitor); (4S)-4-ammoniopentanoate (inhibitor); flavone (inhibitor); 5-[(1S)-1-ammonioethyl]isoxazol-3-olate (inhibitor); Ro-15-3505 (inhibitor); isonipecotic acid (inhibitor); [3H]Ro154513 (inhibitor); [3H]CGS8216 (inhibitor); AMENTOFLAVONE (inhibitor)
